gga-miR-12227-3p
Gallus gallus, miRDB v6.0

Method: targets predicted by MirTarget, scored from 50 to 100; a score above 80 is most likely real

Predicted targets, score 80 to 90 (26):
AKIRIN2, APBA2, CCR6, CD36, DACH1, ENAH, EXOC3, FNDC3B, FOXN3, GMFB, HACD4, KBTBD8, NOS1, PLCL1, RAD21, RBM48, RGS16, SPTY2D1, TBCD, TBX15, TMEM165, TMPO, USP34, XKR6, ZMYND12,
ZNF618

Predicted targets, score 90 to 100 (9):
GNG2, VGLL4, GABPA, FRA10AC1, USP31, INPP4B, SSPN, CYR61, PCDH20

Transcript models since retired from RefSeq, score 80 or more (17):
XM_003643274, XM_015279646, XM_015287740, XM_015287741, XM_015287742, XM_015287743, XM_015293057, XM_015293210, XM_015293258, XM_015294874, XM_015294875, XM_015295137, XM_015295138, XM_015299146, XM_015301418, XM_414420, XM_421969
